T cell, Lung, Melanoma
Mus musculus, CellMarker 2.0

Cell Ontology: CL:0000084
Papers: Further studies of the therapeutic effects of murine melanoma-specific monoclonal antibodies. Biochimica et biophysica acta 1994 (PMID 7908833)
Tissue: Lung
Condition: Melanoma

Marker genes (2):
- Cd4 (CD4 antigen): experiment (PMID 7908833)
- CD8: experiment (PMID 7908833)
